Penbutolol Action Pathway
Mus musculus, SMPDB, Enrichment Map gene sets

Identifier: SMP0000305
Note: members projected from human orthologs

Genes (40):
- Kcne2 (potassium voltage-gated channel, Isk-related subfamily, gene 2)
- Atp1b1 (ATPase, Na+/K+ transporting, beta 1 polypeptide)
- Kcne1 (potassium voltage-gated channel, Isk-related subfamily, member 1)
- Adrb1 (adrenergic receptor, beta 1)
- Kcnj4 (potassium inwardly-rectifying channel, subfamily J, member 4)
- Cacna2d2 (calcium channel, voltage-dependent, alpha 2/delta subunit 2)
- Atp1a3 (ATPase, Na+/K+ transporting, alpha 3 polypeptide)
- Prkar1a (protein kinase, cAMP dependent regulatory, type I, alpha)
- Kcna5 (potassium voltage-gated channel, shaker-related subfamily, member 5)
- Prkaca (protein kinase, cAMP dependent, catalytic, alpha)
- Atp2a2 (ATPase, Ca++ transporting, cardiac muscle, slow twitch 2)
- Slc8a1 (solute carrier family 8 (sodium/calcium exchanger), member 1)
- Sntb2 (syntrophin, basic 2)
- Kcnj5 (potassium inwardly-rectifying channel, subfamily J, member 5)
- Kcnh2 (potassium voltage-gated channel, subfamily H (eag-related), member 2)
- Dlg1 (discs large MAGUK scaffold protein 1)
- Ryr2 (ryanodine receptor 2, cardiac)
- Snta1 (syntrophin, acidic 1)
- Cacna1h (calcium channel, voltage-dependent, T type, alpha 1H subunit)
- Cacna1c (calcium channel, voltage-dependent, L type, alpha 1C subunit)
- Abcc8 (ATP-binding cassette, sub-family C member 8)
- Atp1b2 (ATPase, Na+/K+ transporting, beta 2 polypeptide)
- Kcnk1 (potassium channel, subfamily K, member 1)
- Kcnq1 (potassium voltage-gated channel, subfamily Q, member 1)
- Cacna1g (calcium channel, voltage-dependent, T type, alpha 1G subunit)
- Sntb1 (syntrophin, basic 1)
- Kcnd3 (potassium voltage-gated channel, Shal-related family, member 3)
- Hcn4 (hyperpolarization-activated, cyclic nucleotide-gated K+ 4)
- Kcnj3 (potassium inwardly-rectifying channel, subfamily J, member 3)
- Atp1b3 (ATPase, Na+/K+ transporting, beta 3 polypeptide)
- Cacnb1 (calcium channel, voltage-dependent, beta 1 subunit)
- Atp1a1 (ATPase, Na+/K+ transporting, alpha 1 polypeptide)
- Abcc9 (ATP-binding cassette, sub-family C member 9)
- Kcnj2 (potassium inwardly-rectifying channel, subfamily J, member 2)
- Scn5a (sodium channel, voltage-gated, type V, alpha)
- Tpm2 (tropomyosin 2, beta)
- Kcnj11 (potassium inwardly rectifying channel, subfamily J, member 11)
- Chrm2 (cholinergic receptor, muscarinic 2, cardiac)
- Kcnj8 (potassium inwardly-rectifying channel, subfamily J, member 8)
- Atp1a2 (ATPase, Na+/K+ transporting, alpha 2 polypeptide)
